GO term: positive regulation of T cell activation
Species: Rattus norvegicus
Database: Gene Ontology annotations
Description: Any process that activates or increases the frequency, rate or extent of T cell activation.
Identifier: GO:0050870
Synonyms: positive regulation of T lymphocyte activation; positive regulation of T-cell activation; positive regulation of T-lymphocyte activation; up regulation of T cell activation; up-regulation of T cell activation; upregulation of T cell activation
Parent terms: is a regulation of T cell activation; is a positive regulation of lymphocyte activation; is a positive regulation of leukocyte cell-cell adhesion
Regulates: positively regulates T cell activation
Child terms with annotated genes: T cell costimulation (26); positive regulation of T cell proliferation (111); positive regulation of T cell differentiation (106); positive regulation of alpha-beta T cell activation (74); positive regulation of gamma-delta T cell activation (10); positive regulation of establishment of T cell polarity (4); positive regulation of T cell costimulation (4); positive regulation of memory T cell activation (3); positive regulation of T cell activation via T cell receptor contact with antigen bound to MHC molecule on antigen presenting cell (3)
Aspect: biological process
Evidence codes: IBA biological aspect of ancestor; IDA direct assay; IEA electronic annotation; ISO sequence orthology; ISS sequence or structural similarity

Genes annotated directly (9):
- Nr5a2 (nuclear receptor subfamily 5, group A, member 2): involved in, ISS; ISO
- Hspd1 (heat shock protein family D (Hsp60) member 1): involved in, IBA; IEA; ISO
- Cd4 (Cd4 molecule): acts upstream of or within, ISO | involved in, IEA
- Thy1 (Thy-1 cell surface antigen): involved in, IDA PMID:7722293
- Ccr2 (C-C motif chemokine receptor 2): involved in, ISS; ISO
- Cyrib (CYFIP related Rac1 interactor B): involved in, IBA; ISO
- RT1-Ha (RT1 class II, locus Ha): involved in, IBA; IEA; ISO
- Card11 (caspase recruitment domain family, member 11): acts upstream of or within, ISO | involved in, IEA
- Prkcq (protein kinase C, theta): acts upstream of or within, ISO | involved in, ISS; ISO

Genes annotated directly: involved in, ISO (4):
- Cd47 (Cd47 molecule)
- Klhl22 (kelch-like family member 22)
- Lck (LCK proto-oncogene, Src family tyrosine kinase)
- Tnfsf11 (TNF superfamily member 11)

Genes annotated directly: involved in, IEA; ISO (7):
Ccdc88b, Ccl2, Fbxo38, Fcho1, Prkaa1, Pycard, Ywhag

Genes annotated directly: acts upstream of or within, ISO (5):
- Ada (adenosine deaminase)
- Bcl10 (BCL10, immune signaling adaptor)
- Cd3e (CD3 epsilon subunit of T-cell receptor complex)
- Coro1a (coronin 1A)
- Malt1 (MALT1 paracaspase)

Genes annotated directly: involved in, IBA (8):
RT1-Db1, RT1-B, RT1-Bb, Sirpa, Hspd1l1, ENSRNOG00000065699, B2m, RT1-Ba

Further genes annotated to more specific terms (195):
Il4r, Tfrc, Spn, Klhl25, Tgfb1, Tnfsf14, Itgal, Cd5, Il4i1, Zbtb1, Il21, RT1-A2, Cd80, Tnfrsf13c, Cbfb, Pik3r6, Lao1, Igfbp2, Il12b, Bmi1, Nfkbiz, Cd28, Il23a, Stat5a, Gpam,
Xbp1, Dnaja3, Cd160, Brd4, Syk, Prkcz, Ager, Lep, Zmiz1, Il4, Igf2, Zp3, Selenok, Ptprc, Cd1d1, Ptpn22, Tnfrsf14, Nck1, Cd24, Ephb4, Foxo3, Abl2, Cd74, Opa1, Adam8,
Dpp4, Lilrb4, Vnn1, Nfkbid, Rasal3, Btnl2, Cd6, Nkap, Tyk2, Cd40lg, Il23r, Ambra1, Hmgb1, RT1-Da, Il12rb1, Ephb6, Cyld, Dhps, Anxa1, Dock8, Il7, Ppp3ca, Cav1, Cd83, Bcl6,
Rag1, Il7r, Socs5, Ifng, RT1-DMa, Il2rg, Il1b, Aif1, Sash3, Carmil2, Stat5b, Il1a, Cd81, Dusp10, Rara, Zbtb16, Nlrp3, Mir21, Ep300, Ccl21, Vtcn1, Epo, Sox12, Lgals8, Irgm,
Jak2, Ccl5, Il1rl2, Ap3b1, Hes1, Xcl1, Il6st, Zap70, Il36b, Slamf1, Nck2, Zbtb7b, Rasgrp1, Shh, Spta1, Bad, Vav1, Il15, Rhoa, Slc7a1, RT1-DMb, Fadd, Runx1, Cd86, Vsir,
RT1-M3-1, Pdcd1lg2, Ap3d1, Gata3, Kat5, Il6, Btn2a2, Ripk2, Sox4, Vcam1, Ccr7, Lgals5, Gimap5, Icos, Icoslg, Il12rb2, Cd46, Runx3, Egr3, Pck1, Cd274, Ccl19, Cd276, Pnp, Flot2,
Adk, Cd55, Efnb3, Tnfsf4, Cd27, Mdk, Mir30b, Foxp3, Gli3, Tgfbr2, Mir214, Igf1, Nckap1l, Lgals1, Sart1, Il2ra, RT1-CE16, Rhoh, Slc4a1, Lef1, Il18, Il2, Cd59b, Shb, Jak3,
Hlx, Efnb2, Blm, Traf6, Ikzf1, Cd209d, 4930438A08Rikl, Zp4, Abl1, Il12a, Efnb1, Socs1, Brd2, Gpr65, Tnfsf13b, Mir326, Havcr2, Sox13, Ihh, Tnfsf9
